Disease: Autosomal recessive cerebellar ataxia with late-onset spasticity
Species: Homo sapiens
Database: Orphanet rare diseases and associated genes
Description: A rare, genetic neurodegenerative disease characterized by childhood or adolescent-onset of cerebellar ataxia with dysarthria which slowly progresses and associates pyramidal signs, including lower limb spasticity, brisk reflexes, and Babinski and Hoffman signs. Patients typically present cerebellar ataxia with development of increasing asymmetric spasticity in upper and lower limbs, and variable axonal sensory or sensorimotor neuropathy. Additional heterogeneous features, including pes cavus, scoliolis, and abnormalities of the brain (e.g. cerebral atrophy), may also be associated.
Identifier: ORPHA:352641
Parent terms: is a Sphingolipidosis; is a Neurometabolic disease; is a Autosomal recessive metabolic cerebellar ataxia

Associated genes (1):
- GBA2 (glucosylceramidase beta 2): disease-causing germline mutation(s) (loss of function), PMID:23332917
